PMC7092842-mmc3.xls-EV71 Vs Mock up-Unnamed 20
Homo sapiens, Enrichr library Rummagene signatures

Study: PMC7092842
Set type: gene sets mined from supplementary tables of open-access papers
Resource: https://rummagene.com/

Labelled up (849):
KCNG1, SMAD3, TNFRSF17, TCEANC, UBE2E2, KIZ, PDE2A, TBC1D22A, KCNMB2, EIF4A2, NTM, SPPL2C, VTI1B, TK1, CDK13, ATP6V0E1, AEBP2, SYPL2, TIAL1, CPB2, SLC25A25, UPF3A, ARL6IP5, PANK2, PBX3,
FAM53B, ADM, TRIM24, TYRP1, ARMC1, UBXN10, BOK, RAMACL, MAP3K1, CLDND1, ARHGAP44, CERS2, VIPR1, NR6A1, CASK, BICC1, ILDR2, TNPO1, NUTM2F, TCF7L2, CDC42EP3, TRPV6, POFUT2, OGFOD1, SLC27A5,
CACNA2D4, APMAP, TGFB2, ACTL6B, VBP1, ATP5MF, ZDHHC9, CORO2B, SF1, METTL18, TNKS, ENTPD2, SLC22A23, RAB5A, PARP2, EHD4, INTS12, HOXC13, RPGRIP1L, CHIC1, PSG3, ARPC2, SH3D19, UBE2B, TMEM151A,
LMCD1, TSPAN1, LRRC32, HS3ST5, CCDC50, AMPD2, ABTB1, NME1-NME2, THRB, NT5C2, KLC1, TSBP1, ZFPM2, ZEB2, KPNA3, WDR37, LAGE3, TENM4, EMC3, DCTN1, ASPH, CCL4L2, ALPG, BCOR, HLA-DQB2,
EMSY, SLC25A4, GPR157, COX10, RPL34, RPSA2, TMEM63B, SBF2, PTPN14, SERTAD2, FILIP1, CTNNA2, CHN2, EFHD1, SGIP1, PLXNA4, MAPT, NRIP1, PIEZO1, ZMIZ1, SYN3, ARIH2, MYB, UTP15, PCDH9,
PAQR5, IL21R, COP1, TMEM41B, GSTM3, ZFHX3, CUL9, LIPE, USH2A, HSDL2, ALG13, NMT2, ELOA, KTI12, TNXA, SRRT, PEX1, MIA3, CREB5, PTBP2, ARPP21, POU2F1, FAM222A, CERKL, GAPDHS,
ZNHIT2, ERG, SLC18A2, CCL4L1, FGF14, AFMID, CAMK4, GPR61, CCL4, MARS2, EML4, USP32, ZNF790, TM9SF3, RCAN1, BIRC5, STEAP1, PIGA, TMEM147, APOL4, WLS, GNAO1, SLC3A2, USP21, SLC25A28,
SMARCA2, CEP295, RASSF1, RFX3, FHOD1, PRR15, SFPQ, LRCH1, RBM5, PYM1, SCMH1, EFCAB7, VPS52, CD79A, GPC6, PPAN, TPCN2, POLA1, CSNK1D, PTCD1, INSL5, CXXC4, CEACAM7, NFE2L2, FSIP1,
AGPS, USP19, KIF2B, CNTNAP2, FBXL18, PTDSS2, UBE2K, GNG12, CDKL1, ARF4, XPO5, HAND2, SRSF11, TRPM3, PUM1, KCNJ2, MCTP1, TSPAN5, TPT1P8, ZBTB14, FAM178B, CACNB2, RTCA, JARID2, NUP214,
HLA-DQB1, SHROOM3, RBM18, ATG16L1, SLC37A3, RRP7A, NUTM2A, SETSIP, IL10RB, ATL2, P4HA1, RPSA, ECHDC1, WWC2, RNF130, CXCL17, KCNJ9, G3BP1, UGGT1, TIPIN, ST7, CNOT2, KDM4A, DBF4, UHRF2,
TP73, FAM53C, DHX15, MFNG, RAC1, ADIPOQ, UBXN2B, MACROH2A1, GSTA3, TBL2, EEIG1, FIGNL1, CSMD3, TMED4, GFOD2, CYB561D1, TMEM167A, PYROXD1, NUTM2B, NUTM2E, GGACT, CLCA4, CNOT10, CHL1, SNX2,
NRP2, CBR3, PPP2R2A, NCR1, IL6ST, PPP1R12A, PSG4, UNC13D, PEX11B, HIKESHI, PEX11G, CSF2RA, ZZEF1, FGD4, MTRF1L, PSMA5, CAPSL, ALKAL2, NDNF, SACS, RABL2A, EFCAB5, PNKD, CELF2, TLR6,
RBPMS, ASCC3, H2AZ2, HDAC2, DAPK2, PURA, WDR76, CHD3, COMT, AMIGO1, SGO1, H2AZ1, MAGIX, SLC2A7, ZNF836, MAPK1IP1L, THOC2, ATXN1, GKAP1, LMX1A, NME2P1, RTKN2, CACUL1, FARP1, NAT8B,
KCNJ4, CEP63, MRPS2, CDH18, RGS6, KLHL29, TGS1, WDR44, GOLGA4, NLGN1, NUTM2G, KIAA1958, FGD6, PHRF1, GSTM5, PHC2, LEKR1, RAMAC, ZNF267, SORCS3, SH3BP5L, AP3B1, TRNAU1AP, ST6GALNAC3, RPP38,
DYNLT5, STAM, TLX1, SFTPD, GOT2, RSBN1L, NDRG4, EGFLAM, PIEZO2, TNXB, EPB41L4A, THUMPD2, ARSG, MAFK, H2BC5, SMAD1, SPDEF, DDN, GSTA2, LMNB1, FLOT2, RALY, OSER1, RSRC1, TMEM164,
ZNF182, ATP7B, WHR1, H3-5, WWTR1, TAFA2, SLC45A4, HHATL, SMARCC1, MSANTD2, ZNF143, CDKAL1, HIF1A, MAP3K14, CARMIL1, DHRS13, GSTA5, FBXO5, AGO2, HOXC6, GNAI3, TUBA4A, RABL3, DCAF8L2, ZNF655,
HOXC4, TCF12, CTNND1, PAXIP1, TIMELESS, DRC4, SDK1, POPDC3, KCNE2, CASP12, DMXL1, PSG9, INPP5B, HACE1, AMZ2, TRIP11, PAN3, APOL3, MAST2, MSL2, RNF139, DNAH17, HOXA11, MPC1, CEACAM1,
COX20, SLC31A1, VIM, HNRNPA1, EEF1A1, ITGB2, SLFNL1, PSMD14, MYT1L, REEP5, FAM89A, NUTM2D, EHMT1, SGPP2, ERC1, RPS17, OGA, APOL1, NOD1, OSGEPL1, EMILIN1, ANKRD10, GSTM4, HMGA2, MTUS1,
ZBTB33, ESD, BAALC, KIF27, ST18, NCEH1, CD320, ZNRF1, CDH2, PROSER2, GASK1B, LURAP1L, BANK1, NAT8, NDUFB9, CEP152, MBNL1, CD48, CACYBP, SAT1, LRIG1, PSG6, PBDC1, PSMD6, RABL2B,
B4GALT4, TXLNB, RCC1, STAG2, ZNF365, MMP23B, FGF13, ALG9, CFAP206, KLHL8, PPOX, PSG8, GLB1L3, PTPRT, AKAP13, CPEB4, IRAK3, CATIP, ARID4A, L1TD1, DPH3, STPG3, TMPO, FBXO7, COBLL1,
SLC44A3, HIVEP2, DUOX1, UNC45A, TOPBP1, FAM110B, PJA2, ARHGAP11A, GPR35, RRP7BP, SAP30L, NPAS2, WARS2, PSMA3, GSTM2, STX7, SOX2, RHOB, STX3, TCERG1L, SLA, PSG7, SERPING1, CCDC73, TLN2,
CACNG2, COL14A1, CRPPA, STEAP1B, ENTHD1, TTYH2, STEAP2, ALK, MNX1, ENO1, HOXA4, RASA3, MBNL2, ATP11A, ELF1, TGOLN2, SYNPR, TXNDC12, SRP9, IQSEC2, CEP162, INTS15, CD109, RIMS4, TRA2B,
ZFHX2, MYH15, SH3RF3, SLC12A2, EBF3, NDUFAF5, SPATA32, CCDC171, ALPP, SOD1, TSPYL4, PPM1F, PAX2, AKAP8, PUF60, ARFGEF3, ELOVL4, IRAG1, LYVE1, USP22, KMT2C, ENY2, TAF1L, SEL1L3, CYP51A1,
PLOD2, ENOPH1, H3-3A, PRPF38B, CCDC7, ZNF880, GDNF, PDCD4, TEKT4, EFNA5, ESF1, KLHL1, HNRNPDL, CRIPT, TFEB, KIF23, SLIT3, ZNF667, CCSAP, NAPA, SLC39A10, ADD2, PICALM, IER3IP1, TLX3,
ZIC1, SLC2A5, PEBP4, RNF135, TAF3, KCNQ1, SEC14L1, TASOR2, MRPS31, FOXO1, QTMAN, RCOR3, RNF141, DHFR2, SLC25A44, FJX1, PLPP1, MDM2, TMEM184B, CTXN1, WDFY2, DPH3P1, GSTT1, ISL1, TPT1,
DSEL, CA6, CKAP2, PLB1, HSDL1, MSH2, ATXN7L2, SLC17A5, PLEKHA6, AKAP9, SET, ADAM12, SLC25A5, ZNF8, RPS2, FOSL2, ACSS1, ATG12, ST8SIA2, SMYD3, SCUBE1, RGS7, USP6, RPS9, CES2,
NME2, PTK7, SMURF1, TOP1, TSPYL5, FLRT2, ARMC8, SUPT16H, ZNF841, RMP64, STYXL1, CHP2, GLRX5, NDUFA7, NECAP1, GPAT2, SYK, AHRR, AIG1, TP63, FOXP2, TOR1AIP2, SMIM11, EEF1A1P5, ITGA4,
FGFR1, ALPI, RNF14, MAGI2, RGMB, MELTF, TSN, DYNLL1, SLC38A2, ADGRL1, GSTA1, ST3GAL3, TOR1AIP1, BTRC, HNRNPA1L3, ZEB1, HOXA2, TAF1, RECQL, ADGRG6, ELAPOR2, ARRDC3, SLC4A2, KCNQ5, CBX5,
ARMCX5-GPRASP2, PSG1, TSPAN9, CEBPZ, TEF, BCAP29, CPQ, SV2B, WIPF2, SCUBE3, CRYM, KHDC4, SLFN5, SLC4A3, EYA4, IRS1, ZHX1, DCAF8L1, PRKCE, TM6SF1, TMEM114, SIK2, ALDH3B2, CARD19, LIF,
PDE4DIP, HNRNPA1L2, STXBP5, SSBP3, VSTM4, PAPSS1, KIAA1191, SYNE1, CYB5D2, PTPRG, ELOB, PHF21B, RAB3GAP1, SYT14, EIF2B1, VIPR2, CLIP2, MIER1, RALYL, IFNAR2, POMT1, RNASEH2B, RAP2C, RUFY1, LDLRAD3,
ROBO1, SPTLC1, DYRK2, NINL, ARL8A, SLC9A9, TOMM20L, ANKRD11, HNRNPU, PLEKHG1, PRKAG1, GHRL, GNAT2, TMED3, ZNF638, DEPDC1, BTBD9, DNAI4, RBM15, STK4, PPAN-P2RY11, APOL2, PPP2R5E, ZNF518A, ZNF280D,
MLIP, PPP1R35, HSPA5, GPRASP2, CAPZA1, JDP2, MPPED2, HSPA14, MIS18A, VMP1, IRF2BP2, EEF1E1, CCDC142, FAM78B, UBALD1, STUB1, TATDN1, PPP1R9A, CEACAM21, AP3S1, CMYA5, KIAA0825, CEACAM5, PSMG4, AHI1,
ANKMY2, ADGRG7, USP48, SPDYE4, TG, DLG5, PHC3, ZFYVE9, SDCBP2, PCNP, HOXD1, BABAM2, PBRM1, GOSR2, TMCC3, EPG5, AGO1, DCTN2, USP12, C1RL, TFDP2, KHK, AP1S2, BRD4, CEACAM6,
PHF14, RUNX1, SPIRE1, ADPGK, MYSM1, GSTM1, PTPRN, MRRF, BMP2K, SLC16A6, ADAMTS15, AKAP8L, NDP, TMEM123, EPDR1, SETD6, PRDM4, FNDC7, HDAC4, SPPL2A, ATG2A, WDR41, DIPK1B, DHFR
